Organism: Homo sapiens
Source: Harmonizome dataset GO Biological Process Annotations 2023
Set type: biological process
Association: gene-biological process associations from curated gene annotations
Measurement: association by literature curation

Genes (22):
- APOE (apolipoprotein E)
- C21orf91 (chromosome 21 open reading frame 91)
- CAMK1 (calcium/calmodulin dependent protein kinase I)
- CAMK2B (calcium/calmodulin dependent protein kinase II beta)
- CAPRIN1 (cell cycle associated protein 1)
- CAPRIN2 (caprin family member 2)
- CPEB3 (cytoplasmic polyadenylation element binding protein 3)
- CUX2 (cut like homeobox 2)
- DBN1 (drebrin 1)
- DHX36 (DEAH-box helicase 36)
- DLG5 (discs large MAGUK scaffold protein 5)
- FMR1 (fragile X messenger ribonucleoprotein 1)
- FOXO6 (forkhead box O6)
- GPRASP3 (G protein-coupled receptor associated sorting protein family member 3)
- LLPH (LLP homolog, long-term synaptic facilitation factor)
- LRP8 (LDL receptor related protein 8)
- NEURL1 (neuralized E3 ubiquitin protein ligase 1)
- NLGN1 (neuroligin 1)
- PSEN1 (presenilin 1)
- RELN (reelin)
- SHANK1 (SH3 and multiple ankyrin repeat domains 1)
- SHANK3 (SH3 and multiple ankyrin repeat domains 3)

Gene set: positive regulation of dendritic spine development
Any process that increases the rate, frequency, or extent of dendritic spine development, the process whose specific outcome is the progression of the dendritic spine over time, from its formation to the mature structure. (Gene Ontology, GO_0060999)
Link: http://amigo.geneontology.org/amigo/term/GO_0060999
